Organism: Schizosaccharomyces pombe
Source: PomBase single-locus phenotype annotations

Genes whose perturbation gives this phenotype (16):
- alp4 (gamma tubulin complex GCP2 subunit Alp4): alp4-1891 (unknown, Not assayed or wild type, microscopy) PMID:15004232
- alp41 (GTP-binding protein involved in beta-tubulin folding Alp41): alp41-5 (amino_acid_mutation, Not assayed or wild type, microscopy) PMID:23576550
- atb2 (tubulin alpha 2): ban5-3 (unknown, Not assayed or wild type, microscopy) PMID:8522609
- cbp1 (ARS-binding protein Cbp1): cbp1delta (deletion, experimental phenotypic) PMID:25373780
- fkh2 (DNA-binding forkhead transcription factor Fkh2): fkh2delta (deletion, experimental phenotypic) PMID:25373780
- mal3 (microtubule-binding protein Mal3): mal3delta (deletion, experimental phenotypic) PMID:25373780; mal3delta (deletion, microscopy) PMID:22696680; mal3delta (deletion, microscopy) PMID:9348288
- mmb1 (mitochondrial microtubule binder Mmb1): mmb1+ (wild_type, Overexpression, microscopy) PMID:15797925
- paa1 (serine/threonine protein phosphatase PP2A scaffold subunit Paa1): paa1::ura4+ (disruption, Not assayed or wild type, microscopy) PMID:9078365
- pab1 (serine/threonine protein phosphatase PP2A regulatory subunit B-55 Pab1): pab1::ura4+ (disruption, Not assayed or wild type, microscopy) PMID:9078365
- par1 (serine/threonine protein phosphatase PP2A regulatory subunit B-56 Par1): par1delta (deletion, microscopy) PMID:11707284
- svf1 (ER to Golgi ceramide transport protein, lipocalin superfamily Svf1): svf1delta (deletion, experimental phenotypic) PMID:25373780
- tbc1 (tubulin specific chaperone cofactor C Tbc1): tbc1-11 (amino_acid_mutation, Not assayed or wild type, microscopy) PMID:23576550
- tea2 (kinesin family plus-end directed microtubule motor Tea2): tea2-1 (amino_acid_mutation, Not assayed or wild type, microscopy) PMID:8522609; tea2delta (deletion, experimental phenotypic) PMID:25373780; tea2delta (deletion, microscopy) PMID:22696680; 1 more
- tip1 (CLIP170 family protein Tip1): tip1delta (deletion, experimental phenotypic) PMID:25373780; tip1delta (deletion, microscopy) PMID:15177031
- trp1322 (TRP-like ion channel protein): trp1322delta (deletion, experimental phenotypic) PMID:25373780
- wat1 (TOR complex subunit Wat1): wat1-17 (amino_acid_mutation, Not assayed or wild type, microscopy) PMID:24586893

Further genes annotated to more specific terms (8):
- alp1 (tubulin-specific chaperone cofactor D Alp1)
- alp11 (tubulin-specific chaperone cofactor B)
- alp31 (tubulin-specific chaperone cofactor A Alp31)
- alp7 (kinetochore-associated protein Alp7)
- cdc10 (DNA-binding transcription factor, MBF transcription factor complex subunit Cdc10)
- moe1 (translation initiation factor eIF3d)
- mto1 (gamma tubulin complex linker Mto1)
- tea1 (cell end marker Tea1)

Phenotype: short cytoplasmic microtubules
A physical cellular phenotype observed in the vegetative growth phase of the life cycle in which cells form cytoplasmic microtubules that are shorter than normal.
Identifier: FYPO:0002760
Synonyms: short cytoplasmic microtubules during vegetative growth
Parent terms: is a abnormal microtubule cytoskeleton morphology during vegetative growth; is a abnormal cytoplasmic microtubules
Child terms with annotated genes: short astral microtubules (1); short interphase microtubules (12)
